Organism: Homo sapiens
Source: miEAA, miRPathDB GO Molecular function mature

microRNAs (2):
hsa-miR-424-3p, hsa-miR-6749-3p

microRNA set: ligand-gated ion channel activity
